acetylalkylglycerol acetylhydrolase activity
Gallus gallus, Gene Ontology annotations

Catalysis of the reaction: 2-acetyl-1-alkyl-sn-glycerol + H2O = 1-alkyl-sn-glycerol + acetate + H+.

Identifier: GO:0047378
Parent terms: is a carboxylic ester hydrolase activity
Aspect: molecular function
Evidence codes: IEA electronic annotation

Genes annotated directly (1):
- NCEH1 (neutral cholesterol ester hydrolase 1): enables, IEA
